Organism: Drosophila melanogaster
Source: Gene Ontology annotations
Aspect: biological process
Evidence codes: IMP mutant phenotype

Genes annotated directly (4):
- HDAC1 (Histone deacetylase 1): involved in, IMP PMID:18410726
- Pc (Polycomb): involved in, IMP PMID:18410726
- Su(var)3-9 (Suppressor of variegation 3-9): involved in, IMP PMID:18410726
- Su(z)12 (Su(z)12): involved in, IMP PMID:18410726

GO term: negative regulation of response to gamma radiation
Any process that stops, prevents or reduces the frequency, rate or extent of response to gamma radiation.
Identifier: GO:2001229
Parent terms: is a negative regulation of response to stimulus; is a regulation of response to gamma radiation
Regulates: negatively regulates response to gamma radiation
